Organism: Homo sapiens
Source: miEAA, GO Annotations indirect mature

microRNAs (14):
- hsa-miR-433-3p
- hsa-miR-6887-3p
- hsa-miR-4659b-3p
- hsa-miR-5702
- hsa-miR-937-5p
- hsa-miR-7106-3p
- hsa-miR-6885-3p
- hsa-miR-335-5p
- hsa-miR-125b-5p
- hsa-miR-7154-5p
- hsa-miR-4286
- hsa-miR-4659a-3p
- hsa-miR-4778-3p
- hsa-miR-186-3p

microRNA set: cellular response to aldosterone (GO:1904045)
